metachondromatosis
Caenorhabditis elegans, Alliance of Genome Resources disease annotations

An osteochondrodysplasia characterized by the presence of both multiple multiple enchondromas and exostoses that has material basis in heterozygous mutation in the PTPN11 gene on chromosome 12q24.13.

Identifier: DOID:0111512
Synonyms: METCDS
Parent terms: is a hereditary multiple exostoses; is a Bone Neoplasms
Evidence codes: IEA electronic annotation

Associated genes (1):
- ptp-2 (Tyrosine-protein phosphatase non-receptor type ptp-2): implicated via orthology, IEA based on PTPN11 (Hsa)
